glucosephosphate dehydrogenase deficiency
Homo sapiens, Alliance of Genome Resources disease annotations

A carbohydrate metabolic disorder that is characterized by abnormally low levels of glucose-6-phosphate dehydrogenase (abbreviated G6PD or G6PDH).

Identifier: DOID:2862
Synonyms: deficiency of G-6PD; deficiency of glucose 6 phosphate dehydrogenase; G6PD deficiencies; G6PD Deficiency; Glucose-6-Phosphate Dehydrogenase Deficiencies; Glucose 6 Phosphate Dehydrogenase Deficiency
Parent terms: is a carbohydrate metabolic disorder; is a congenital hemolytic anemia
Child terms with annotated genes: favism (1)
Evidence codes: IAGP association of genotype and phenotype; IEP expression pattern

Associated genes (4):
- IFNG (interferon gamma): implicated, IAGP PMID:15718915
- IL10 (interleukin 10): implicated, IAGP PMID:15718915
- IL6 (interleukin 6): implicated, IAGP PMID:15718915
- SLC4A1 (solute carrier family 4 member 1 (Diego blood group)): marker, IEP PMID:21246053

Shown not to apply (1):
- IL10 : not implicated, IAGP PMID:15718915

Further genes annotated to more specific terms (1):
- G6PD (glucose-6-phosphate dehydrogenase)
